# RNF14 (ring finger protein 14)

Organism: Homo sapiens
Source: TFLink, small- and large-scale evidence

Targets (1):
- CCND1 (cyclin D1)
